Horizontal jerk nystagmus
Homo sapiens, Human Phenotype Ontology gene annotations

Nystagmus consisting of horizontal to-and-fro eye movements, in which the movement in one direction is faster than in the other.

Identifier: HP:0007286
Parent terms: is a Horizontal nystagmus

Genes with this phenotype in their diseases (3):
- BRAT1 (BRCA1 associated ATM activator 1): neurodevelopmental disorder with cerebellar atrophy and with or without seizures (OMIM:618056, 1/1)
- SPTBN2 (spectrin beta, non-erythrocytic 2): spinocerebellar ataxia type 5 (OMIM:600224, 1/1)
- MRE11 (MRE11 double strand break repair nuclease): ataxia-telangiectasia-like disorder 1 (OMIM:604391, 1/2)
